Relations of Homo sapiens ANGPTL7 in curated interaction databases, through Pathway Commons

ANGPTL7 interacts with ACTN2 (IntAct/BioGRID) [PMID 25910212]; APP (BioGRID) [PMID 21832049]; CAMK2B (BioGRID) [PMID 33961781]; CCT2 (IntAct/BioGRID) [PMID 28514442, 33961781]; CCT3 (BioGRID) [PMID 33961781]; CCT6A (IntAct/BioGRID) [PMID 28514442, 33961781]; CCT6B (BioGRID) [PMID 33961781]; CCT7 (IntAct/BioGRID) [PMID 28514442, 33961781]; CLPB (BioGRID) [PMID 33961781]; DLG4 (HPRD) [PMID 15978582]; EDEM2 (IntAct/BioGRID) [PMID 28514442, 33961781]; EDEM3 (IntAct/BioGRID) [PMID 28514442, 33961781]; ETV3 (BioGRID) [PMID 33961781]; FBXO7 (BioGRID) [PMID 27503909]; GNB2 (IntAct/BioGRID) [PMID 28514442]; HELZ (BioGRID) [PMID 33961781]; HSD17B8 (IntAct/BioGRID) [PMID 28514442, 33961781]; KBTBD7 (IntAct/BioGRID) [PMID 28514442, 33961781]; NMT1 (IntAct/BioGRID) [PMID 28514442, 33961781]; PALD1 (BioGRID) [PMID 33961781]; PCK1 (BioGRID) [PMID 33961781]; TCP1 (IntAct/BioGRID) [PMID 28514442, 33961781]; TFAP4 (IntAct/BioGRID) [PMID 28514442, 33961781]; TRIM25 (BioGRID) [PMID 29117863]; TRIP13 (HPRD) [PMID 16189514].
ANGPTL7 interacts with TXNDC11 (IntAct/BioGRID) [PMID 28514442, 33961781].